Organism: Homo sapiens
Source: Harmonizome dataset CTD Gene-Chemical Interactions
Set type: chemical
Association: gene-chemical associations by manual literature curation
Measurement: association by literature curation

Genes (25):
- BIRC5 (baculoviral IAP repeat containing 5)
- BAX (BCL2 associated X, apoptosis regulator)
- BCL2 (BCL2 apoptosis regulator)
- DDIT3 (DNA damage inducible transcript 3)
- SOD1 (superoxide dismutase 1)
- ENDOG (endonuclease G)
- XIAP (X-linked inhibitor of apoptosis)
- BCL2L1 (BCL2 like 1)
- ATF6 (activating transcription factor 6)
- DIABLO (diablo IAP-binding mitochondrial protein)
- CYCS (cytochrome c, somatic)
- CASP8 (caspase 8)
- ALB (albumin)
- FASLG (Fas ligand)
- AIFM1 (apoptosis inducing factor mitochondria associated 1)
- BID (BH3 interacting domain death agonist)
- CASP3 (caspase 3)
- SOD2 (superoxide dismutase 2)
- BIRC3 (baculoviral IAP repeat containing 3)
- CASP9 (caspase 9)
- BIRC2 (baculoviral IAP repeat containing 2)
- AHR (aryl hydrocarbon receptor)
- TNFSF10 (TNF superfamily member 10)
- HSPA5 (heat shock protein family A (Hsp70) member 5)
- FAS (Fas cell surface death receptor)

Gene set: danthron
Link: http://ctdbase.org/detail.go?type=chem&acc=C004315
